Gene set: glutamyl-(2-(((3,4-dihydro-2,5,7,8-tetramethyl-2-(4,8,12-trimethyltridecyl)-2H-1-benzopyran-6-yl)oxy)carbonyl)-3-((2-(1H-indol-3-yl)ethyl)amino)-3-oxopropyl)-cysteinyl-glycine sodium salt
Species: Homo sapiens
Database: Harmonizome dataset CTD Gene-Chemical Interactions
Link: http://ctdbase.org/detail.go?type=chem&acc=C475739
Set type: chemical
Association: gene-chemical associations by manual literature curation
Measurement: association by literature curation

Genes (11):
- NFKB1 (nuclear factor kappa B subunit 1)
- NOS2 (nitric oxide synthase 2)
- RELA (RELA proto-oncogene, NF-kB subunit)
- TLR4 (toll like receptor 4)
- CHUK (component of inhibitor of nuclear factor kappa B kinase complex)
- IRAK1 (interleukin 1 receptor associated kinase 1)
- IL1B (interleukin 1 beta)
- CD14 (CD14 molecule)
- TNF (tumor necrosis factor)
- IL6 (interleukin 6)
- IKBKB (inhibitor of nuclear factor kappa B kinase subunit beta)
